Organism: Mus musculus
Source: miEAA, GO Annotations indirect mature

microRNAs (2):
- mmu-miR-324-3p
- mmu-miR-9-5p

microRNA set: memory T cell differentiation (GO:0043379)
